BCORP1 (Homo sapiens): relations recorded in MSigDB transcription factor motif sets

BCORP1 has its expression controlled by GFI1; NF1; POU2F1.